Relations of Homo sapiens CXorf58 in curated interaction databases, through Pathway Commons

CXorf58 interacts with DCAF5 (BioGRID) [PMID 33961781]; GDE1 (IntAct/BioGRID) [PMID 26186194, 28514442, 33961781]; H2BC9 (IntAct/BioGRID) [PMID 30021884]; HOXA1 (BioGRID) [PMID 33961781]; TGFBR2 (BioGRID) [PMID 33961781].